# MP_ABSENT_HEART_TUBE

Organism: Mus musculus
Source: MSigDB 2026.2.Mm, Mammalian Phenotype Ontology

absence of the primitive epithelial cardiac tube before the division into the chambers of the mature heart

Members (8):
Pdpk1, Prkar1a, Nodal, Crb2, Prkci, Gata4, Mixl1, Tefm

Exact source: MP:0012081
